Compounds and their targets, Probes & Drugs
Organism: Homo sapiens

Acalisib: PIK3CA (biochemical pActivity 5.26)
PD082622: PIK3CA (biochemical pActivity 5.27); MTOR (biochemical pActivity 9.7)
PD129098: PIK3CA (biochemical pActivity 5.34); MTOR (biochemical pActivity 8.05)
PD081039: PIK3CA (biochemical pActivity 5.47); MTOR (cellular pActivity 8.1)
PD080837: PIK3CA (biochemical pActivity 5.5); MTOR (cellular pActivity 7.89)
PD134353: PIK3CA (biochemical pActivity 5.51); PIK3R1 (biochemical pActivity 5.51); MTOR (biochemical pActivity 7.21)
PD134347: PIK3CA (biochemical pActivity 5.52); MTOR (biochemical pActivity 8.0)
PD178053: PIK3CA (biochemical pActivity 5.54); PIK3CG (biochemical pActivity 5.1); MTOR (cellular pActivity 5.35)
PD142673: PIK3CA (biochemical pActivity 5.55; cellular pActivity 5.55)
PD083308: PIK3CA (biochemical pActivity 5.6); MTOR (biochemical pActivity 8.27)
PD181825: PIK3CA (biochemical pActivity 5.6); PIK3CG (biochemical pActivity 5.07); MTOR (cellular pActivity 6.35)
Nu7163: PIK3CA (biochemical pActivity 5.62); MTOR (cellular pActivity 5.32); PRKDC (biochemical pActivity 6.72; cellular pActivity 6.72)
PD083200: PIK3CA (biochemical pActivity 5.64); MTOR (cellular pActivity 9.0)
PD085015: PIK3CA (biochemical pActivity 5.67); MTOR (cellular pActivity 9.52)
PD080736: PIK3CA (biochemical pActivity 5.68); MTOR (biochemical pActivity 7.84)
PD082600: PIK3CA (biochemical pActivity 5.69); MTOR (biochemical pActivity 9.72)
WAY-600: PIK3CA (biochemical pActivity 5.71); AURKB (biochemical pActivity 6.6); MTOR (biochemical pActivity 8.05; cellular pActivity 8.05)
PD083210: PIK3CA (biochemical pActivity 5.71); MTOR (cellular pActivity 7.08)
PD084449: PIK3CA (biochemical pActivity 5.75); PIK3CG (biochemical pActivity 5.45); MTOR (cellular pActivity 9.3)
PD085060: PIK3CA (biochemical pActivity 5.79); MTOR (biochemical pActivity 9.3)
CHEMBL2325703: PIK3CA (biochemical pActivity 5.8); MTOR (biochemical pActivity 6.72; cellular pActivity 5.57); ATR (cellular pActivity 7.54)
PD081464: PIK3CA (biochemical pActivity 5.83); MTOR (biochemical pActivity 9.59)
PD080704: PIK3CA (biochemical pActivity 5.84); MTOR (cellular pActivity 8.22)
PD081592: PIK3CA (biochemical pActivity 5.86); MTOR (cellular pActivity 8.6)
mTOR inhibitor 9e: PIK3CA (biochemical pActivity 5.87); MTOR (biochemical pActivity 9.17)
PD134326: PIK3CA (biochemical pActivity 5.89); MTOR (biochemical pActivity 7.14)
PD084788: PIK3CA (biochemical pActivity 5.89); MTOR (biochemical pActivity 9.66)
PD080817: PIK3CA (biochemical pActivity 5.9); MTOR (cellular pActivity 9.22)
PD082574: PIK3CA (biochemical pActivity 5.91); MTOR (biochemical pActivity 8.03)
PD082941: PIK3CA (biochemical pActivity 5.93); MTOR (biochemical pActivity 9.42)
PD083232: PIK3CA (biochemical pActivity 5.95); MTOR (biochemical pActivity 9.0)
PD081797: PIK3CA (biochemical pActivity 5.97); FLT3 (biochemical pActivity 8.89)
PD081403: PIK3CA (biochemical pActivity 5.98); MTOR (cellular pActivity 8.48)
PD082959: PIK3CA (biochemical pActivity 6.0); MTOR (biochemical pActivity 8.92)
PD080909: PIK3CA (biochemical pActivity 6.0); MTOR (cellular pActivity 7.64)
PD081157: PIK3CA (biochemical pActivity 6.01); MTOR (biochemical pActivity 8.9)
PD082917: PIK3CA (biochemical pActivity 6.02); MTOR (biochemical pActivity 9.59)
PD082518: PIK3CA (biochemical pActivity 6.05); MTOR (biochemical pActivity 9.62)
PD082153: PIK3CA (biochemical pActivity 6.05); PIK3CG (biochemical pActivity 5.89); MTOR (cellular pActivity 9.22)
PD083212: PIK3CA (biochemical pActivity 6.06); MTOR (biochemical pActivity 7.8)
